Organism: Mus musculus
Source: Gene Ontology annotations
Aspect: biological process
Evidence codes: IBA biological aspect of ancestor; IEA electronic annotation; IGI genetic interaction; IMP mutant phenotype; ISO sequence orthology; ISS sequence or structural similarity

Genes annotated directly (55):
- Acvr2b (activin receptor IIB): acts upstream of or within, IGI with Tgfbr1 PMID:16845371; IMP PMID:16991118
- Alx4 (aristaless-like homeobox 4): acts upstream of or within, IMP PMID:9374397
- Ankrd11 (ankyrin repeat domain 11): acts upstream of or within, IMP PMID:17986521; ISO | involved in, IEA
- Arid5b (AT-rich interaction domain 5B): acts upstream of or within, IMP PMID:17143286
- Col11a1 (collagen, type XI, alpha 1): acts upstream of or within, IMP PMID:7859283 | involved in, IBA
- Col11a2 (collagen, type XI, alpha 2): acts upstream of or within, IMP PMID:11668593 | involved in, IBA
- Col1a1 (collagen, type I, alpha 1): acts upstream of or within, IGI with Mmp2 PMID:17440987 | involved in, IBA
- Col28a1 (collagen, type XXVIII, alpha 1): involved in, IBA
- Col2a1 (collagen, type II, alpha 1): acts upstream of or within, IMP PMID:7276808; IMP PMID:7590256; IMP PMID:8192242; IMP PMID:9915573 | involved in, IBA
- Col3a1 (collagen, type III, alpha 1): involved in, IBA
- Col5a1 (collagen, type V, alpha 1): involved in, IBA
- Csrnp1 (cysteine-serine-rich nuclear protein 1): acts upstream of or within, IMP PMID:17143286
- Fgr (FGR proto-oncogene, Src family tyrosine kinase): acts upstream of or within, IMP PMID:16964445
- Fmn1 (formin 1): acts upstream of or within, IMP PMID:17554679
- Hhip (Hedgehog-interacting protein): involved in, IMP PMID:10050855
- Hoxb2 (homeobox B2): acts upstream of or within, IGI with Hoxb4 PMID:9012503; IMP PMID:9012503
- Hoxb4 (homeobox B4): acts upstream of or within, IGI with Hoxb2 PMID:9012503; IMP PMID:9012503
- Hoxb8 (homeobox B8): acts upstream of or within, IGI with Hoxc8 PMID:11311170; IGI with Hoxd8 PMID:11311170; IMP PMID:11311170 | involved in, IEA
- Hoxc8 (homeobox C8): acts upstream of or within, IGI with Hoxb8 PMID:11311170; IGI with Hoxd8 PMID:11311170; IMP PMID:11311170 | involved in, IEA
- Hoxd8 (homeobox D8): acts upstream of or within, IGI with Hoxb8 PMID:11311170; IGI with Hoxc8 PMID:11311170; IMP PMID:11311170 | involved in, IEA
- Hyal2 (hyaluronoglucosaminidase 2): acts upstream of or within, IMP PMID:18772348
- Idua (iduronidase, alpha-L): acts upstream of or within, IMP PMID:9097952
- Lama5 (laminin, alpha 5): involved in, IEA; ISO
- Lrp6 (low density lipoprotein receptor-related protein 6): acts upstream of or within, IMP PMID:15469977
- Mmp2 (matrix metallopeptidase 2): acts upstream of or within, IGI with Col1a1 PMID:17440987
- Myc (Myc proto-oncogene, bHLH transcription factor): acts upstream of or within, IMP PMID:17523175
- Nkx3-2 (NK3 homeobox 2): acts upstream of or within, IMP PMID:10572046
- Nle1 (notchless homolog 1): acts upstream of or within, IMP PMID:24824078
- P2rx7 (purinergic receptor P2X, ligand-gated ion channel, 7): acts upstream of or within, IMP PMID:18519738
- Pdgfra (platelet derived growth factor receptor, alpha polypeptide): acts upstream of or within, IMP PMID:17143286
- Pdgfrb (platelet derived growth factor receptor, beta polypeptide): acts upstream of or within, IMP PMID:17143286
- Plekha1 (pleckstrin homology domain containing A1): acts upstream of or within, IMP PMID:17143286
- Prkra (protein kinase, interferon inducible double stranded RNA dependent activator): acts upstream of or within, IMP PMID:16571658
- Psen1 (presenilin 1): acts upstream of or within, IMP PMID:9160754
- Rab33b (RAB33B, member RAS oncogene family): involved in, IEA; ISO
- Recql4 (RecQ protein-like 4): acts upstream of or within, IMP PMID:15703196
- Rflna (refilin A): acts upstream of or within, IGI with Rflnb (results in morphogenesis of vertebral column) PMID:24436304 | involved in, IBA
- Rflnb (refilin B): acts upstream of or within, IGI with Rflna (results in morphogenesis of vertebral column) PMID:24436304 | involved in, IBA
- Runx2 (runt related transcription factor 2): acts upstream of or within, IMP PMID:15030764
- Ryk (receptor-like tyrosine kinase): acts upstream of or within, IMP PMID:10932185
- Schip1 (schwannomin interacting protein 1): acts upstream of or within, IMP PMID:17143286
- Sgpl1 (sphingosine phosphate lyase 1): acts upstream of or within, IMP PMID:17143286
- Sh3pxd2b (SH3 and PX domains 2B): involved in, IMP PMID:27711054
- Sik3 (SIK family kinase 3): acts upstream of or within, IMP PMID:22318228
- Six1 (sine oculis-related homeobox 1): acts upstream of or within, IMP PMID:12874121
- Spef2 (sperm flagellar 2): acts upstream of or within, IMP PMID:21715716
- Tbx4 (T-box 4): involved in, IEA; ISO; ISS PMID:10945475
- Tcf15 (transcription factor 15): acts upstream of or within, IMP PMID:8955271
- Tfap2a (transcription factor AP-2, alpha): acts upstream of or within, IMP PMID:8622765
- Tgfbr1 (transforming growth factor, beta receptor I): acts upstream of or within, IGI with Acvr2b PMID:16845371
- Tiparp (TCDD-inducible poly(ADP-ribose) polymerase): acts upstream of or within, IMP PMID:17143286
- Wdr48 (WD repeat domain 48): acts upstream of or within, IMP PMID:24001775
- Wwox (WW domain-containing oxidoreductase): acts upstream of or within, IMP PMID:18487609
- Zfand5 (zinc finger, AN1-type domain 5): acts upstream of or within, IMP PMID:17143286
- Zfp950 (zinc finger protein 950): acts upstream of or within, IMP PMID:17143286

Genes annotated directly: involved in, IEA (4):
Fgfr2, Megf8, Shox2, Uncx

Further genes annotated to more specific terms (206):
Acan, Acp5, Actn3, Alpl, Alx1, Alx3, Asxl2, Atf2, Atg9a, Atg9b, Axin2, Barx2, Bmi1, Bmp4, Bmp6, Bmp7, Bmpr1b, Bmpr2, Bpnt2, Carm1, Cbs, Ccn2, Cdx1, Cer1, Chst11,
Chsy1, Cited2, Col10a1, Col13a1, Col27a1, Col9a1, Comp, Creld2, Csgalnact1, Cst5, Ctdspl2, Ctnnb1, Cyp26b1, Dhrs3, Dlg1, Dlx2, Dlx5, Dscaml1, Dspp, Dync2i1, Eif4a3, Eif4a3l1, Eif4a3l2, Enpp1, Ext1,
Ext2, Eya1, Fbn2, Fgf18, Fgf4, Fgf6, Fgf8, Fgfr3, Flvcr1, Fosl2, Foxc1, Foxc2, Foxn3, Frem1, Fuz, Galnt3, Gas1, Glg1, Gli3, Gnas, Grhl2, Gsc, Gusb, Has2, Hoxa1,
Hoxa11, Hoxa2, Hoxa3, Hoxa4, Hoxa5, Hoxa7, Hoxa9, Hoxb1, Hoxb3, Hoxb5, Hoxb6, Hoxb7, Hoxb9, Hoxc11, Hoxc4, Hoxc9, Hoxd10, Hoxd11, Hoxd3, Hoxd4, Hoxd9, Hspg2, Hyal1, Ifitm5, Ift140,
Ift80, Ihh, Inppl1, Insig1, Insig2, Irx5, Lhx1, Lrp5, Ltbp3, Ltf, Mapk14, Matn1, Mdfi, Med12, Mef2c, Mef2d, Men1, Mmp13, Mmp14, Mmp16, Msx1, Msx2, Mthfd1l, Mycn, Myf5,
Nab1, Nab2, Ndst1, Neurog1, Nfix, Nipbl, Nodal, Nog, Nppc, Npr2, Osr1, Osr2, Otor, Pappa2, Pax1, Pax5, Pcgf2, Pex7, Phospho1, Pkd1, Poc1a, Prrx1, Prrx2, Pthlh, Rab23,
Rara, Rarb, Rarg, Rdh10, Ripply1, Ripply2, Ror2, Satb2, Scube2, Scx, Serpinh1, Setd2, Sfrp1, Sfrp4, Six2, Six4, Ski, Slc39a1, Slc39a3, Smad2, Smad3, Smpd3, Sox11, Sox5, Sox6,
Sox9, Sp5, Stc1, Sulf1, T, Tbx1, Tbx15, Tgfb1, Tgfb2, Tgfb3, Tgfbr2, Thbs1, Thbs3, Thra, Tifab, Tlr4, Tmem107, Tmem119, Trip11, Trpv4, Tulp3, Twist1, Twist2, Vegfa, Wdr19,
Wnt10b, Wnt7a, Wnt9a, Wnt9b, Zeb1, Zmpste24

GO term: skeletal system morphogenesis
The process in which the anatomical structures of the skeleton are generated and organized.
Identifier: GO:0048705
Synonyms: skeletal morphogenesis
Parent terms: is a animal organ morphogenesis; part of skeletal system development
Child terms with annotated genes: cartilage condensation (22); embryonic skeletal system morphogenesis (107); bone trabecula formation (9); bone morphogenesis (117)
